# Parkinsonism, Juvenile

Organism: Homo sapiens
Source: DisGeNET, all sources
Class: Disease or Syndrome

Score 0.3 or more (30):
PRKN, TH, ATP13A2, SYNJ1, PINK1, FBXO7, PARP1, ALDH1A1, ATP1A3, DCTN1, DDC, DRD2, GBA1, GDNF, GSR, MAPT, NGF, PDYN, PNOC, POLG, PRKCD, PRL, SLC18A2, SNCA, PRKRA,
ALDH1A2, PARK7, HTRA2, SLC30A10, LRRK2

Score below 0.1, mostly text-mined (10):
GCH1 DNAJC6 SPG11 CTSC HSP90B2P DNAJB4 NIF3L1 MUL1 RAB39B CBLL2

UMLS: C0752105
